Organism: Mus musculus
Source: Alliance of Genome Resources disease annotations
Evidence codes: IEA electronic annotation

Associated genes (1):
- Vrk1 (vaccinia related kinase 1): implicated via orthology, IEA based on VRK1 (Hsa)

Disease: pontocerebellar hypoplasia type 1A
A pontocerebellar hypoplasia that is characterized by central and peripheral motor dysfunction, hypotonia, spasticity and failure to thrive, has material basis in homozygous or compound heterozygous mutation in the VRK1 gene.
Identifier: DOID:0060265
Synonyms: PCH1A; pontocerebellar hypoplasia with anterior horn cell disease; pontocerebellar hypoplasia with infantile spinal muscular atrophy
Parent terms: is a autosomal recessive disease; is a pontocerebellar hypoplasia type 1
